fibroblast growth factor signaling pathway
Homo sapiens, Rat Genome Database Pathway Ontology annotations

The family of fibroblast growth factors (FGF) comprises 22 ligands classified into seven phylogenetic subfamilies and three groups by mode of action: the intracellular intracrine and the extracellular paracrine or canonical and endocrine or hormone-like groups. The paracrine subfamilies signal via the fibroblast growth factor receptors (FGFR), receptor tyrosine kinases (RTK). The endocrine subfamily is FGFR-dependent but the affinity towards the receptors is low and it relies on the Klotho family of transmembrane proteins. The intracrine subfamily is FGFR-independent. Overall, the pathway plays important roles during embryonic and postnatal development, neuromodulation, mineral metabolism and homeostasis. Deregulation of the pathway has been associated with neoplastic and metabolic diseases.

Identifier: PW:0000328
Parent terms: is a growth factor signaling pathway
Evidence codes: EXP inferred from experiment; ISO sequence orthology

Genes annotated directly (2):
- FGFR3 (fibroblast growth factor receptor 3): ISO PMID:15231666
- KL (klotho): ISO PMID:16436388

Genes annotated directly: EXP from PID (54):
- AKT1 (AKT serine/threonine kinase 1)
- BGLAP (bone gamma-carboxyglutamate protein)
- CAMK2A (calcium/calmodulin dependent protein kinase II alpha)
- CBL (Cbl proto-oncogene)
- CDH1 (cadherin 1)
- CDH2 (cadherin 2)
- CTNND1 (catenin delta 1)
- CTTN (cortactin)
- FGF1 (fibroblast growth factor 1)
- FGF17 (fibroblast growth factor 17)
- FGF18 (fibroblast growth factor 18)
- FGF19 (fibroblast growth factor 19)
- FGF2 (fibroblast growth factor 2)
- FGF23 (fibroblast growth factor 23)
- FGF4 (fibroblast growth factor 4)
- FGF6 (fibroblast growth factor 6)
- FGF8 (fibroblast growth factor 8)
- FGF9 (fibroblast growth factor 9)
- FGFR1 (fibroblast growth factor receptor 1)
- FGFR2 (fibroblast growth factor receptor 2)
- FGFR4 (fibroblast growth factor receptor 4)
- FOS (Fos proto-oncogene, AP-1 transcription factor subunit)
- FRS2 (fibroblast growth factor receptor substrate 2)
- GAB1 (GRB2 associated binding protein 1)
- GRB2 (growth factor receptor bound protein 2)
- HGF (hepatocyte growth factor)
- IL17RD (interleukin 17 receptor D)
- JUN (Jun proto-oncogene, AP-1 transcription factor subunit)
- KLB (klotho beta)
- MAPK1 (mitogen-activated protein kinase 1)
- MAPK3 (mitogen-activated protein kinase 3)
- MET (MET proto-oncogene, receptor tyrosine kinase)
- MMP9 (matrix metallopeptidase 9)
- NCAM1 (neural cell adhesion molecule 1)
- PAK4 (p21 (RAC1) activated kinase 4)
- PDPK1 (3-phosphoinositide dependent protein kinase 1)
- PIK3CA (phosphatidylinositol-4,5-bisphosphate 3-kinase catalytic subunit alpha)
- PIK3R1 (phosphoinositide-3-kinase regulatory subunit 1)
- PLAU (plasminogen activator, urokinase)
- PLAUR (plasminogen activator, urokinase receptor)
- PLCG1 (phospholipase C gamma 1)
- PTK2B (protein tyrosine kinase 2 beta)
- PTPN11 (protein tyrosine phosphatase non-receptor type 11)
- RPS6KA1 (ribosomal protein S6 kinase A1)
- RUNX2 (RUNX family transcription factor 2)
- SDC2 (syndecan 2)
- SHC1 (SHC adaptor protein 1)
- SOS1 (SOS Ras/Rac guanine nucleotide exchange factor 1)
- SPP1 (secreted phosphoprotein 1)
- SPRY2 (sprouty RTK signaling antagonist 2)
- SRC (SRC proto-oncogene, non-receptor tyrosine kinase)
- SSH1 (slingshot protein phosphatase 1)
- STAT1 (signal transducer and activator of transcription 1)
- STAT5B (signal transducer and activator of transcription 5B)
